Organism: Homo sapiens
Source: Enrichr library Rummagene signatures
Set type: gene sets mined from supplementary tables of open-access papers
Resource: https://rummagene.com/

Labelled down (450):
ABCC4, ABL1, ACAT1, ACTB, ACTN2, ACTN4, ACTR1A, AGA, AKAP9, ALDOA, ALG5, ANXA1, AP1M1, AP2A1, AP2A2, AP2M1, AP3B1, AP3S1, APPL1, ARCN1, ARF6, ARFGAP1, ARFGAP3, ARHGAP35, ARHGDIA,
ARHGEF17, ARHGEF2, ARPC1A, ARPC1B, ARPC2, ARPC4, ARPC5, ARPC5L, ARSB, ATP6V0D1, ATP6V1A, ATP6V1B2, ATP6V1D, ATP6V1E1, ATP6V1F, ATP6V1G1, B2M, BAD, BCAP31, BID, CAB39, CALR, CALU, CANX, CAP1,
CAPN2, CAPZA1, CAPZA2, CASP6, CCT2, CCT3, CCT4, CCT5, CCT6A, CCT7, CCT8, CD151, CD81, CD99, CDC37, CDC42, CDH2, CDK4, CFL1, CFL2, CHMP2A, CHMP4B, CHMP4BP1, CHMP5, CHUK,
CLTA, CLTB, CLTC, CNTNAP1, COL1A1, COL1A2, COL5A1, COL6A1, COL6A2, COPA, COPB1, COPB2, COPE, COPG1, COPZ1, CRK, CTSA, CTSB, CTSL, CTSV, CTSZ, CTTN, CYFIP1, DAD1, DBNL,
DCTN1, DCTN2, DDOST, DEFA5, DNAJB11, DNAJC3, DNM3, DPM1, DPP4, DPYSL2, DYNC1H1, EEA1, EEF1A1, EEF1A1P5, EEF1D, EEF1G, EEF2, EGFR, EGLN1, EHD1, EHD2, EHD4, EIF2B1, EIF2B2, EIF2B5,
EIF2S1, EIF2S2, EIF2S3, EIF2S3B, EIF3A, EIF3B, EIF3D, EIF3E, EIF3F, EIF3G, EIF3H, EIF3I, EIF3J, EIF3K, EIF4A1, EIF4B, EIF4G3, EIF4H, EIF5, EIF5B, ELOB, EPHA2, EPN1, EPS15L1, ERAP1,
ERO1A, ETF1, EXOC1, EXOC2, EXOC3, EXOC4, EXOC5, EXOC7, EXOC8, FLNA, FLNB, FTL, GAK, GALNT2, GAPDH, GBF1, GLS, GMPPA, GMPPB, GNB2, GNG12, GNS, GPC1, GRHPR, GSK3A,
GSK3B, GYG1, GYS1, HAGH, HEBP1, HEXA, HEXB, HGS, HSP90AA1, HSP90AA4P, HSP90B1, HSP90B2P, HSPA1B, HSPA2, HSPA5, HSPA8, HSPB1, HSPG2, IGF2R, ILK, IPO5, IQGAP1, ISG15, ITCH, ITGA2,
ITGA3, ITGA5, ITGAV, ITGB1, JAK1, KIF3B, KIF5B, KPNA4, KPNB1, LAMB1, LAMB2, LAMC1, LDHA, LGALS3, LMAN1, LMNA, LMO7, LNPEP, MAP2K1, MAP2K2, MAP2K3, MAPK1, MAVS, ME1, MGAT1,
MRC2, MSN, MTOR, MYDGF, MYH9, MYL9, MYO18A, MYO5A, NAPA, NCKAP1, NMT1, NPEPPS, NSF, PAK2, PARVA, PDCD6IP, PDGFRB, PDIA3, PDIA5, PFDN1, PFDN2, PFDN4, PFDN5, PFDN6, PFKL,
PFKP, PFN1, PFN2, PGM2, PICALM, PIGS, PIK3C3, PIN1, PIP4K2A, PIP4K2B, PITPNA, PKM, PLXNB2, PMM2, PPP1CB, PPP2CB, PPP2R2A, PPP2R5E, PRKAA1, PRKAR1A, PRKAR2A, PRKCA, PRKCSH, PSMA1, PSMA2,
PSMA3, PSMA5, PSMA6, PSMA7, PSMB1, PSMB2, PSMB3, PSMB4, PSMB5, PSMB7, PSMC1, PSMC2, PSMC3, PSMC5, PSMC6, PSMD11, PSMD12, PSMD13, PSMD14, PSMD2, PSMD3, PSMD4, PSMD5, PSMD6, PSMD7,
PSME1, PSME2, PSMF1, PTPN1, PVR, PYCARD, PYGB, RAB11FIP5, RAB3A, RAB3B, RAB4A, RAB5B, RAB5C, RAB7A, RAC1, RAP1A, RASA1, RDX, RELA, RHOC, RHOG, RIGI, ROCK1, ROCK2, RPL10A,
RPL11, RPL12, RPL13, RPL14, RPL17, RPL18, RPL18A, RPL19, RPL22L1, RPL23A, RPL24, RPL26, RPL26L1, RPL27, RPL27A, RPL28, RPL29, RPL30, RPL32, RPL34, RPL35A, RPL36, RPL4, RPL7A, RPL8,
RPLP0, RPLP0P6, RPLP1, RPLP2, RPN1, RPS11, RPS12, RPS13, RPS14, RPS15A, RPS16, RPS17, RPS18, RPS19, RPS2, RPS21, RPS23, RPS24, RPS27A, RPS27L, RPS28, RPS29, RPS3, RPS4X, RPS5,
RPS6, RPS7, RPS8, RPS9, RRAS, RTN4, SCARB2, SEC11A, SEC23A, SEC24B, SEC24C, SEC24D, SEC61A1, SEC61B, SH3GL1, SH3GLB1, SHC1, SLC25A12, SNX9, SPARC, SPCS3, SQSTM1, SRGAP1, SRP19, SRP68,
SRP72, SRPRA, SRPRB, SSR3, SSR4, STAM, STAT1, STAT3, STIM1, STT3A, STUB1, STX12, STX4, STX7, TAP1, TBC1D8B, TBCC, TCIRG1, TCP1, TFG, TFRC, TGOLN2, THBS1, THY1, TLN1,
TRIM25, TUBA1C, TUBB3, TUBB6, TXNDC5, UBA1, UBA6, UBE2M, UBR4, UGGT1, VAMP7, VASP, VBP1, VCL, VIM, VKORC1, VPS4A, VPS4B, WDR1, WFS1, YWHAB, YWHAG, YWHAQ, YWHAZ, ZYX

Gene list: PMC5678157-41598 2017 15347 MOESM7 ESM.xls-hiPSCs Vs HFs down-Unnamed 0
Study: PMC5678157
